Relations of Homo sapiens CEACAM4 in MSigDB transcription factor motif sets, through Pathway Commons

CEACAM4 has its expression controlled by NR3C1.